lateral cervical tract
Drosophila melanogaster, FlyBase phenotype annotations (phenotypic class, or the anatomical structure affected)

Tract that forms part of the larval cervical connective (Nassif et al., 1998; Hartenstein et al., 2015). It is formed by axons of the P3m cluster which extend anteriorly and ventrally, fasciculate with axons from the P1 fiber tract founder cluster, then extend ventrally toward the subesophageal commissure and subesophageal ganglion (Nassif et al., 1998).

Identifier: FBbt:00001626
Synonyms: circumesophageal connective; LCT
Parent terms: is a fascicle; part of embryonic/larval cervical connective

Genes whose perturbation gives this phenotype (2):
- Egfr (Epidermal growth factor receptor): Egfr<f1> (heat sensitive) PMID:12646129
- rho (rhomboid): rho<7M43> PMID:12646129
